uterus (part 3 of 4)
Rattus norvegicus, TISSUES (Jensen lab), experiments channel; confidence from 1 to 5

An organ of the female mammal for containing and usually for nourishing the young during development previous to birth.

Identifier: BTO:0001424
Parent terms: is a internal female genital organ
Aspect: BrendaTissueOBO

Genes annotated directly: confidence 1, BodyMap, continued:
Vav2, Vav3, Vbp1, Vcf1, Vcf2, Vegfb, Vegfc, Vegfd, Vezt, Vgll3, Vhl, Vill, Vkorc1, Vma12, Vma21, Vmac, Vnn1, Vom2r52l1, Vps18, Vps25, Vps26b, Vps33b, Vps35l, Vps37a, Vps37b,
Vps37c, Vps37d, Vps39, Vps45, Vps50, Vps51, Vps53, Vps9d1, Vrk1, Vrk2, Vsig10, Vstm4, Vtcn1, Vtn, Vwa1, Vwa2, Vwa5al1, Vwf, Vxn, Wars1, Wars2, Was, Wasf1, Wasf2, Wbp2,
Wbp4, Wdfy2, Wdfy4, Wdhd1, Wdr11, Wdr18, Wdr19, Wdr20, Wdr24, Wdr25, Wdr3, Wdr35, Wdr37, Wdr4, Wdr41, Wdr44, Wdr45, Wdr46, Wdr47, Wdr48, Wdr5, Wdr53, Wdr59, Wdr5b, Wdr7,
Wdr70, Wdr73, Wdr74, Wdr76, Wdr81, Wdr83, Wdr86, Wdr89, Wdr90, Wdr91, Wdsub1, Wdtc1, Wee1, Wfdc1, Wfdc10a, Wfdc11, Wfdc21, Wfikkn1, Wfs1, Whamm, Wipf1, Wipf2, Wipi1, Wiz, Wnt2b,
Wnt4, Wnt7a, Wrap53, Wrap73, Wrn, Wrnip1, Wtip, Wwc1, Wwc2, Wwc3, Wwox, Wwp2, Xab2, Xaf1, Xcl1, Xpa, Xpnpep3, Xpo4, Xpr1, Xrcc3, Xrcc4, Xrcc6, Xrn1, Xtbd1, Xxylt1,
Xylb, Xylt2, Yae1, Yaf2, Yars1, Yars2, Ybey, Yeats2, Yif1a, Yipf2, Yipf3, Yju2, Yju2b, Ylpm1, Yod1, Ypel1, Yrdc, Ythdc2, Ythdf1, Zbed3, Zbed4, Zbp1, Zbtb11, Zbtb14, Zbtb16,
Zbtb17, Zbtb18, Zbtb2, Zbtb21, Zbtb22, Zbtb24, Zbtb25, Zbtb26, Zbtb3, Zbtb34, Zbtb37, Zbtb39, Zbtb40, Zbtb42, Zbtb43, Zbtb44, Zbtb45, Zbtb46, Zbtb47, Zbtb48, Zbtb49, Zbtb5, Zbtb6, Zbtb7a, Zbtb7b,
Zbtb8a, Zbtb8os, Zbtb9, Zc2hc1a, Zc3h10, Zc3h12a, Zc3h12c, Zc3h13, Zc3h18, Zc3h3, Zc3h4, Zc3h6, Zc3h8, Zc3hav1l, Zc3hc1, Zcchc10, Zcchc14, Zcchc17, Zcchc2, Zcchc3, Zcchc4, Zcchc8, Zcrb1, Zdhhc1, Zdhhc13,
Zdhhc14, Zdhhc15, Zdhhc16, Zdhhc2, Zdhhc21, Zdhhc24, Zdhhc3, Zdhhc7, Zdhhc8, Zdhhc9, Zer1, Zfand1, Zfand2a, Zfand2b, Zfand4, Zfat, Zfhx3, Zfp1, Zfp105, Zfp110, Zfp111, Zfp112, Zfp113, Zfp12, Zfp120,
Zfp128, Zfp133, Zfp136, Zfp142, Zfp143, Zfp157, Zfp169, Zfp174, Zfp18, Zfp180, Zfp182, Zfp189, Zfp2, Zfp212, Zfp213, Zfp217, Zfp219, Zfp236, Zfp239, Zfp24, Zfp251, Zfp260, Zfp263, Zfp267, Zfp273l-ps1,
Zfp276, Zfp28, Zfp280b, Zfp280c, Zfp282, Zfp287, Zfp3, Zfp300, Zfp316, Zfp317, Zfp318, Zfp319, Zfp322a, Zfp324, Zfp326, Zfp329, Zfp335, Zfp346, Zfp347, Zfp35, Zfp354a, Zfp354c, Zfp358, Zfp362, Zfp365,
Zfp367, Zfp36l2, Zfp37, Zfp382, Zfp384, Zfp39, Zfp394, Zfp395, Zfp397, Zfp398, Zfp40, Zfp407, Zfp41, Zfp414, Zfp418, Zfp420, Zfp422, Zfp426, Zfp428, Zfp449, Zfp451, Zfp455, Zfp455l1, Zfp458, Zfp46,
Zfp462, Zfp467, Zfp472, Zfp473, Zfp496, Zfp503, Zfp507, Zfp511, Zfp512, Zfp512b, Zfp513, Zfp516, Zfp518a, Zfp518b, Zfp51l1, Zfp52, Zfp521, Zfp523, Zfp526, Zfp53, Zfp532, Zfp560, Zfp563, Zfp566, Zfp57,
Zfp593, Zfp597, Zfp598, Zfp605, Zfp606, Zfp608, Zfp609, Zfp61, Zfp617, Zfp618, Zfp623, Zfp629, Zfp639, Zfp64, Zfp641, Zfp652, Zfp653, Zfp654, Zfp658, Zfp667, Zfp668, Zfp672, Zfp687, Zfp688, Zfp691,
Zfp692, Zfp696, Zfp703, Zfp707, Zfp708, Zfp709, Zfp709l1, Zfp710, Zfp717, Zfp719, Zfp729, Zfp746, Zfp748, Zfp764, Zfp764l1, Zfp77, Zfp770, Zfp771, Zfp775, Zfp777, Zfp78, Zfp780b, Zfp780b-ps1, Zfp787, Zfp791,
Zfp799, Zfp800, Zfp819, Zfp821, Zfp827, Zfp830, Zfp839, Zfp84, Zfp846, Zfp862, Zfp865, Zfp866, Zfp867, Zfp868, Zfp870, Zfp872, Zfp873, Zfp874b, Zfp9, Zfp9-2, Zfp90, Zfp949, Zfp950, Zfp952, Zfp955a,
Zfp956, Zfp958, Zfp964, Zfpl1, Zfr2, Zfta, Zftraf1, Zfyve1, Zfyve16, Zfyve19, Zfyve27, Zfyve9, Zgrf1, Zhx2, Zhx3, Zmat1, Zmat3, Zmat5, Zmiz1, Zmym1, Zmym3, Zmym4, Zmym6, Zmynd19, Zmynd8,
Znf431l4, Znf48, Znf750, Znf768, Znf846, Znf865, Zng1a, Znhit1, Znhit2, Znhit3, Znhit6, Znrd1as1, Znrd2, Znrf1, Znrf2, Zpr1, Zranb3, Zrsr2, Zrsr2-ps1, Zscan18, Zscan2, Zscan20, Zscan21, Zscan22, Zscan29,
Zswim1, Zswim3, Zswim4, Zswim5, Zswim6, Zswim7, Zup1, Zwilch, Zxdc

Genes annotated directly: confidence 3, BodyMap (343):
Fcgrt, Ssr3, Pfdn5, Csrp1, Rpl18, Sh3bgrl, Rpl4, Efemp1, Cox6c, Rpl39, Calm3, Tagln2, ENSRNOP00000041966, Rbbp7, H3f3c, Atp5f1a, Dnaja1, Hspa5, Prxl2a, Tpm1, Ddx3x, Cfl1, Thbs1, Klhl24, LOC100360087,
Rn5s, Rpsa, Cox7c, Rpl12, Mmp14, LOC100361180, Anxa6, Rpl27a, Rps27, Vcp, Dynll1, Serinc1, Serping1, Rpl14, Cox7a2l, Psmb4, Eif4a1, Rplp1, Nme2, Atp5mf, Lamp1, Rpl21, Fbxo32, Ftl1, Picalm,
Dstn, Lamb2, Actr3, Sub1, A2ml1, Atp5f1b, Lgals1, Kap, Sqstm1, Cox6a1, Nbl1, mt-Nd2, Timp2, Cd164, mt-Nd5, Glul, Tmsb4x, Calr, Rps15, Aplp2, Ldhb, Hnrnph1, Hnrnpu, Rps11, Pnp,
Rpl15, Actg2, C3, S100a6, Hsp90ab1, LOC103690821-5, Rps20-ps12, LOC100359951-2, Rpl19, Ppp1cb, Cd74, S100a10, Acta1, Rpl18a, Npc2, Itgb1, Vdac2, Hnrnpf, Sat1, Col6a1, Clk1, Rps21-2, Scd2, Plac8, Serbp1,
Eef2, Eif4a2, Smoc2, Rpl5, Ifi27, Septin2, Ctsl, Eif4b, Atp1b3, Mmp2, Rps15a, Rpl22, Anxa5, Rps3a, Scpep1, Fau, Rpl13a, Ctsb, Npm1, Sdcbp, Cnn1, LOC100911498, Cox4i1, Rpl13, Rpl38,
Atp2a2, Cd81, Cct5, Rpl36a, Tagln, Calu, Csnk1a1, Tp53inp1, Rps13, mt-Nd3, Canx, Hspa8, Slfn2, Txnip, Rps12, Cp, Serpinf1, Pfn1, Rpl34, Gdi2, Sptbn1, Psmb1, Pbxip1, Eef1g, Mylk,
Arpc3, mt-Atp6, Calm1, Rpl32, S100g, Rps17, Sparcl1, Sumo2, C1r, Myl9, Serf2, Uqcrh, Ube2d3, Rps3, Rps4x-2, Cuzd1, Dcn, B2m, Tmsb10, Rpl35, AY172581.10, Rpl29, Sf3b1, Tmed2, Rpl41,
Tceal9, Retnlg, Rbm3, Igfbp7, Tmem176b, Rpl17-2, Pbx1, Rcn1, Myl12a, Eif5a, Tpm4, AY172581.7, Gpx1, Rpl37a-ps1, Oaz1, Atp5f1e, Jak1, Col1a1, Prkar1a, Des, Tpt1, Akr1a1, Gabarap, Ifitm3, Serpinh1,
Rps28, Cald1, AY172581.18, Tgm2, Rpl23, Prdx1, Rps25, Hnrnpk, Ifi27l2a, mt-Co2, Uba52, Rps7, Cd24, AY172581.22, Rps18l1, Lsp1, Cltc, Gnai2, Itm2b, Eef1a1, Rps27a, Ctsh, Tpm2, Cnbp, Cdc42,
Rps16, Wdr1, App, Marcks, Atp1a1, mt-Co3, Mbnl1, Eif4g2, Psap, Atp5mc2, Cd63, Cct4, Rpl36al-2, Laptm4a, Actg1, Col6a4, Rhoa, Rps23, Atp5me, Scarb2, Skp1, Rpl24, Arf4, Rps14, Eef1b2,
C1s, Bsg, Pabpc1, Txn1, Rpl26, Rplp0, Sod1, Plod2, Vim, Postn, Caprin1, Grn, Ogt, Col3a1, Apoe, D4A4W9_RAT, H4f16, Atp5mc3, Col5a2, Hsp90b1, Cst3, Col4a1, Dpp7, Ppib, Rpn1,
Ctsa, LOC102550396, Idh2, mt-Atp8, Igfbp5, H3f3a, Slc25a5, Arpc1b, Ywhaz, Sparc, Tmed10, Il6st, Ctsk, Slc25a4, Tgfbr2, Aadacl2fm3, Rpl11, Itm2c, Ptma, Morf4l2, Gpnmb, Rps29, Anxa1, Atp6v1g1, Rpl30,
Rpl7, Lyz2, Plet1, Ifitm2, AY172581.19, Ddx17, Ctsd, Rpl9, Rps5, Actb, Rps24, Pdia6, mt-Nd4, Rpl27, Mmp7, Srsf5, Atp5mg, Col6a2, Tomm7, Rps18, Cavin1, Ddx5, Ptp4a2, mt-Cytb, Fn1,
Mfge8, Vcl, Xdh, Cox5b, Eif3m, Rps2, H3f3b, Rpl6, P4hb, Rpl3, Igfbp6, Rps26l6, Slc25a3, Dio2, Calm2, Prdx2, Lamp2, Rn18s

Genes annotated directly: confidence 0, BodyMap (2127):
1700001E04Rikl, 1700001K19Rikl, 1700092M07Rik, 1700109H08Rikl, 4930488N24Rikl, 4933400A11Rik, 9330159F19Rikl, A0A0G2JYU7_RAT, A0A0G2K8M4_RAT, A0A0G2KB28_RAT, A1bg, A2m, A630001G21Rikl, Aatk, Abat, Abca16, Abca17, Abca4, Abca7, Abcc10, Abhd15, Abhd3, Ablim3, Abo, Acacb,
Ackr5, Acod1, Acot4, Acot8, Acox2, Acp3, Acp4, Acsm3, Actl10, Actl7a, Actl7b, Actn3, Acvr2b, Adam11, Adam23, Adam30, Adamts19, Adamts4, Adamts8, Adamtsl2, Adamtsl3, Adgrb2, Adgrb3, Adgrd1, Adgrg2,
Adgrg3, Adhfe1, Adora2a, Adora2b, Adra2a, Adss1, Adtrp, Agbl3, Agmo, Agr3, Agt, Agtr2, Ahrr, Aifm3, Akap19, Akap5, Akap6, Akr1b7, Akr1c12, Albfm1, Aldh1l1, Aldh3b1, Aldh8a1, Alkbh2, Alkbh4,
Alox15, Alpg, Alpk2, Alpk3, Alx1, Amigo2, Amph, Ankdd1b, Ankle1, Ankmy1, Ankrd1, Ankrd13d, Ankrd22, Ankrd23, Ankrd24, Ankrd29, Ankrd29-2, Ankrd35, Ankrd37, Anks4b, Anln, Ano9, Anxa9, Aoc1, Apba2,
Apc2, Apcs, Apoa1, Apoa5, Apobec2, Apoc2, Apoc3, Apoc4, Apod, Apoh, Apol7bl1, Apold1, Apom, Aqp8, Arg1, Arhgap19, Arhgap20, Arhgef15, Arhgef16, Arhgef19, Arhgef37, Arhgef38, Arid3b, Arl14epl, Arl5c,
Armc2, Armcx1, Arsi, Art2b, Artn, Arxes2, Asf1b, Asgr1, Aspm, Atp10b, Atp12a, Atp13a4, Atp1a3, Atp1b2, Atp1b4, Atp2a1, Atp2b2, Atp2c2, Atp6v1b1, Atp6v1g2, Atp8a2, Atp8b5, Auts2, Avpr1a, AY172581.12,
AY172581.16, AY172581.6, Azgp1, B3galt4, B3gat2, B3gnt3, B3gnt7, B3gnt8, B4galnt1, B9d1, Baat, Bach2, Bahcc1, Baiap3, Bank1, Bard1, Batf2, Bbof1, Bcl11b, Bco1, Bdkrb1, Bean1, Bend3, Bfsp1, Bhlhe22,
Bhlhe41, Bhmt, Bicdl2, Bik, Blk, Bmal2, Bmerb1, Bmp2, Bmp4, Bmp5, Bmper, Bmx, Bnc1, Bnipl, Borcs5, Bpifb5, Brca1, Brdt, Brinp2, Brms1l, Brsk2, Btc, Btla, Btnl9, Bub1b,
C10h16orf90, C10h17orf100, C10h17orf107, C13h2orf76, C14h7orf57, C15h8orf58, C18h18orf63, C19h16orf46, C19h19orf67, C1h16orf54, C1h19orf47, C1ql3, C1qtnf12, C1qtnf9, C20h21orf58, C20h6orf136, C2cd4b, C2cd4d, C3h15orf62, C3h20orf96, C4bpa, C4bpb, C4h12orf71, C5h1orf210, C5h1orf216,
C7h22orf23, C8h15orf61, C8h3orf62, C9, C9h2orf72, C9h6orf132, C9h6orf141, Ca13, Ca5a, Ca6, Ca7, Cabcoco1, Cabp4, Cabyr, Cacna2d2, Cacnb1, Cacnb4, Cadps, Cage1, Calb1, Calhm6, Calml4, Caln1, Calr3, Camk2a,
Camsap3, Camta1, Capn12, Capn3, Capn8, Carmil2, Carmil3, Caskin1, Casp6, Casq2, Casr, Cass4, Catip, Catsper2, Catsperd, Cbarp, Cbfa2t3, Cblif, Cbln1, Cbr1l2, Cbs, Ccdc122, Ccdc150, Ccdc175, Ccdc187,
Ccdc24, Ccdc34, Ccdc74a, Ccdc77, Ccdc85a, Ccl12, Ccl19, Ccl2, Ccl27, Ccl3, Ccl4, Ccl7, Ccl9, Ccm2l, Ccn5, Ccne1, Ccnf, Ccnjl, Ccr10, Ccr1l1, Ccr6, Ccr7, Ccr9, Ccrl2, Ccsap,
Cct6b, Cd151, Cd151-2, Cd226, Cd247, Cd248, Cd27, Cd28, Cd300lb, Cd36, Cd3d, Cd3e, Cd3g, Cd40lg, Cd6, Cd72, Cd8b, Cd96, Cdc45, Cdc6, Cdc7, Cdca2, Cdca3, Cdh19, Cdh2,
Cdh20, Cdh24, Cdhr5, Cdin1, Cdk15, Cdk18, Cdk5r1, Cdkl2, Cdkl4, Cdnf, Cdt1, Ceacam18, Cebpe, Cela2a, Cela3b, Celf3, Cend1, Cenpa, Cenpe, Cenph, Cenpi, Cenpk, Cenpm, Cenpn, Cenpo,
Cenpt, Cenpu, Cenpw, Cep41, Cep55, Cep72, Cer1, Cerkl, Ces1c, Ces1d, Cetn4, Cfap100, Cfap126, Cfap45, Cfap47, Cfap52, Cfap53, Cfap70, Cfap77, Ch25h, Chaf1b, Chd5, Chl1, Chrm3, Chrm5,
Chrna1, Chrna5, Chrnb1, Chrne, Chst1, Chst10, Chst3, Chst6, Chst7, Chst9, Chsy3, Chtf18, Ciart, Cilp, Cimap1a, Cip2a, Cish, Cit, Ckap2, Ckap2l, Clba1, Cldn11, Cldn22, Cldn23, Clec2d2,
Clec2d2l1, Clec2l, Clec4b2, Clec4d, Clec5a, Clic3, Clic5, Clip3, Clmn, Clnk, Clstn3, Cmah, Cmya5, Cnih2, Cnksr1, Cnr2, Cntn4, Cntrob, Cobll1, Col11a2, Col13a1, Col20a1, Col28a1, Col8a1, Col8a2,
Colgalt2, Cox7a1, Cpa2, Cpa6, Cpb1, Cpeb3, Cplx3, Cpn1, Cpne5, Cps1, Cpvl, Cracd, Cracdl, Creb3l4, Crkl, Cryba1, Cspg4b, Csrnp1, Ctnnd2, Ctrb1, Ctrc, Ctrl, Cubn, Cutal, Cux2,
Cwh43, Cxadrl1, Cxcr2, Cyb5d2, Cyb5rl, Cyp11b2, Cyp19a1, Cyp1b1, Cyp26b1, Cyp2c23, Cyp2c6, Cyp2c7, Cyp2d1, Cyp2d4, Cyp2r1, Cyp46a1, D3Z874_RAT, D3Z8F4_RAT, D3Z8J8_RAT, D3Z942_RAT, D3Z9B3_RAT, D3ZA49_RAT, D3ZAU6_RAT, D3ZC69_RAT, D3ZD02_RAT,
D3ZE97_RAT, D3ZG03_RAT, D3ZHU9_RAT, D3ZJH5_RAT, D3ZLG3_RAT, D3ZLH9_RAT, D3ZLM1_RAT, D3ZMI1_RAT, D3ZN57_RAT, D3ZPN7_RAT, D3ZQ91_RAT, D3ZQ96_RAT, D3ZSR8_RAT, D3ZU04_RAT, D3ZUD1_RAT, D3ZV10_RAT, D3ZV29_RAT, D3ZWL0_RAT, D3ZWV2_RAT, D3ZXG4_RAT, D3ZXI2_RAT, D3ZXT7_RAT, D3ZZ60_RAT, D3ZZK1_RAT, D4A0J6_RAT,
D4A201_RAT, D4A290_RAT, D4A315_RAT, D4A3A5_RAT, D4A3N7_RAT, D4A7B4_RAT, D4A870_RAT, D4A8N3_RAT, D4A9T8_RAT, D4AAJ3_RAT, D4AAL7_RAT, D4AD38_RAT, D4AE42_RAT, Dab1, Dach2, Dact2, Dagla, Dbil5, Dbndd1, Dcaf12l1, Dcdc2b, Ddias, Ddo, Ddx25, Dear,
Degs1l2, Dennd6b, Depdc1, Depdc1b, Dgkb, Dgkg, Dhfr, Dhx34, Diaph3, Diras2, Disc1, Disp2, Dlg2, Dll3, Dlx4, Dmbt1l1, Dmrtc1b, Dmtn, Dnah1, Dnai4, Dnase1, Dnase1l3, Dnd1, Dnmt3b, Doc2g,
Dok6, Dpep3, Dpp10, Dpysl4, Drc12, Drc3, Drc5, Drc8, Drc9, Drp2, Dscc1, Dsg3, Dsn1, Dtl, Dtx1, Duox1, Duoxa1, Dus4l, Dusp11, Dusp15, Dusp2, Dusp23, Dusp4, Dusp5, Dusp8,
Dync1i1, Dynlt2, E2f1, E2f2, E9PTV9_RAT, Ears2, Ebf3, Ecm2, Eda, Eef1a2, Eef2kmt, Efhc2, Efhd1, Efnb3, Efr3b, Eid2, Eif5b-2, Elfn1, Ell3, Elmod1, Emc9, Eme1, Emid1, Enho, Enkd1,
Enkur, Enox2, ENSRNOP00000048585, ENSRNOP00000058750, ENSRNOP00000067503, Entpd8, Entrep2, Entrep3, Eomes, Epha3, Epm2a, Epn3, Eppin, Eqtn, Ercc4, Ercc6l, Erfe, Erich6b, Esco2, Espl1, Esrrg, Esyt3, Etnk2, Etv4, Eva1a,
Ewsr1, Exd1, Exoc3l2, Exoc7, Eya4, F1LME6_RAT, F1LR97_RAT, F1LSY9_RAT, F1LTG5_RAT, F1LU03_RAT, F1LUE9_RAT, F1LUI2_RAT, F1LVS5_RAT, F1LWH4_RAT, F1LWP8_RAT, F1LWX2_RAT, F1LWY4_RAT, F1LX92_RAT, F1LZG0_RAT, F1M024_RAT, F1M0S7_RAT, F1M0T2_RAT, F1M172_RAT, F1M1J6_RAT, F1M1L3_RAT,
F1M1P0_RAT, F1M2N4_RAT, F1M2Q3_RAT, F1M4C7_RAT, F1M4G6_RAT, F1M4I8_RAT, F1M577_RAT, F1M5B1_RAT, F1M6C2_RAT, F1M6N1_RAT, F1M7A9_RAT, F1M7H3_RAT, F1M7Z6_RAT, F1M861_RAT, F1M8A7_RAT, F1M927_RAT, F2, F2rl1, F2rl2, F7ETL6_RAT, Faah, Faap24, Fam107a, Fam110a, Fam110c,
Fam111a, Fam114a1l1, Fam161b, Fam167a, Fam169a, Fam181b, Fam194c, Fam217a, Fam227b, Fam228b, Fam229a, Fam229b, Fam241a, Fam72a, Fam78a, Fam81b, Fam89a, Fanca, Fancb, Fank1, Faslg, Fat3, Fbln7, Fbn2, Fbp1,
Fbxl13, Fbxl16, Fbxl17l1, Fbxl18, Fbxl2, Fbxl8, Fbxo15, Fbxo16, Fbxo44, Fbxo5, Fcho1, Fcmr, Fcrla, Fcrlb, Fendrr, Fetub, Fga, Fgb, Fgf1, Fgf11, Fgf12, Fgf13, Fgf2, Fgf22, Fgf9,
Fgfbp3, Fgfr4, Fhip1a, Fignl1, Fkbp1b, Flacc1, Flrt1, Flvcr2, Fmo5, Fn3k, Fndc1, Fndc3c1, Fndc5, Fndc8, Fndc9, Foxa3, Foxc1, Foxf1, Foxm1, Foxp3, Fras1, Frat2, Frem2, Frey1, Frmd3,
Frmd5, Frmpd2, Frrs1l, Frs3, Fsbp, Fscn2, Fscn3, Fsd1, Fsip1, Fut1, Fut9, Fyb2, G2, Gabrr2, Gad1, Gal, Galnt13, Galnt5, Galnt6, Gap43, Gapdhs, Garem2, Gas2l3, Gbp1, Gdap1,
Gdf15, Gdf3, Gdnf, Gen1, Gfap, Gfra1, Gfra2, Gfra3, Ggn, Ggt1, Ggt7, Ghrh, Gimap1, Gins3, Gipc2, Gjb1, Gjb3, Gjb4, Gjc2, Gkn1, Glb1l2, Gldc, Glis1, Glra4, Glyctk,
Gml, Gnal, Gnao1, Gnas, Gnat2, Gnaz, Gng11, Gnrh1, Gp1ba, Gpc2, Gper1, Gpld1, Gpr132, Gpr143, Gpr149, Gpr15, Gpr151, Gpr155, Gpr157, Gpr161, Gpr174, Gpr19, Gpr31, Gpr35, Gpr37,
Gpr37l1, Gpr4, Gpr55, Gpr68, Gpr75, Gpr87, Gprc5a, Gprin3, Grap2, Grb7, Grem2, Gria3, Grifin, Grin3b, Grip1, Grm2, Grm7, Gspt1, Gspt2, Gstcd, Gstm6, Gtf2a1l, Gtf2ird1, Gtse1, Gulo,
Gzma, Gzmk, Hap1, Hapln2, Hapln3, Has1, Has2, Haus1, Havcr1, Havcr2, Hbegf, Hcar1, Hcar2, Hcn3, Hcrtr1, Hcst, Hdac6, Heatr9, Hecw1, Hecw2, Hells-2, Hepacam2, Hey1, Heyl, Hgd,
Hhat, Hhex, Hhipl1, Hic1, Higd1b, Hipk4, Hist1h2af, Hist3h2ba, Hivep3, Hjv, Hk3, Hlf, Hmga2, Hmgb2-2, Hnf1b, Hormad2, Hoxa5, Hoxb3, Hoxb5, Hoxb9, Hoxc10, Hoxc4, Hoxc8, Hpd, Hpgds,
Hpn, Hpse2, Hr, Hrg, Hrh1, Hrh2, Hs6st2, Hsd17b6, Hsd17b7, Hsd3b3, Hsf3, Hsf4, Hspa12a, Hspa1a, Hspb9, Htr1b, Htr4, Htr5b, Hunk, Hyi, Hykk, Iapp, Ibsp, Icos, Idi2-ps1,
Ifgga4l, Ifit1, Igf2, Igflr1, Igh-6, Ighm, Igkv8-30l1, Igsf1, Igsf9, Igsf9b, Ihh, Il15ra, Il18r1, Il1r2, Il1rl1, Il1rl2, Il20rb, Il23a, Il36b, Il5ra, Il7, Il9r, Ildr2, Impg2, Inava,
Inca1, Inha, Inhbc, Inhca, Ino80b, Insyn2b, Iqck, Iqgap3, Iqub, Irs3, Itga10, Itga11, Itga8, Itih1, Itk, Itprip, Izumo4, Jakmip1, Jchain, Jph1, Kank4, Kash5, Kazald1, Kazn, Kcna1,
Kcna2, Kcna4, Kcnab2, Kcnd1, Kcnf1, Kcng3, Kcng4, Kcnip1, Kcnj10, Kcnj4, Kcnk13, Kcnk18, Kcnk3, Kcnn1, Kcnn2, Kcnq1, Kcnq5, Kcnt1, Kcnt2, Kcnv2, Kcp, Kiaa1107, Kif18a, Kif19, Kif20b,
Kif21b, Kif24, Kif26a, Kif26b, Kif2c, Kif4a, Kif5a, Kifc1, Kirrel3, Klc3, Klf12, Klf8, Klhdc1, Klhdc4, Klhdc7a, Klhdc9, Klhl14, Klhl29, Klhl3, Klhl30, Klhl34, Klhl38, Klhl40, Klhl41, Klrb1a,
Klrg2, Kntc1, Kpna2l1, Krt10, Krt23, Krt75, Kynu, Lair1, Lama1, Lancl3, Large2, Lax1, Lca5, Lcn12, Lcn2, Ldlrad2, Ldoc1, Leap2, Lefty1, Lekr1, Lgals12, Lgals2, Lgr6, Lhb, Lhfpl1,
Lhx3, Lif, Limch1, Lin7a, Lin9, Linc00176, Lins1, Lipg, Lipm, Lipt2, LOC100125377, LOC100360244, LOC100360507, LOC100362040, LOC100362981, LOC100363193, LOC100363289, LOC100364769, LOC100366054, LOC100909797, LOC100909964, LOC100912416, LOC102547344, LOC102547954, LOC102548927,
LOC102554567, LOC103691261, LOC108351703, LOC297756, LOC362863, LOC499584, LOC500035, LOC500702, LOC681325, LOC691918-2, Lpar3, Lpar4, Lpar5, Lrcol1, Lrfn1, Lrrc10b, Lrrc18, Lrrc19, Lrrc20, Lrrc24, Lrrc3, Lrrc31, Lrrc34, Lrrc3b, Lrrc43,
Lrrc51, Lrrc52, Lrrc56, Lrrc66, Lrrc72, Lrrc75b, Lrrc9, Lrrn1, Lrrn2, Lrrtm1, Lrrtm3, Lrrtm4, Ly6cl1, Ly6g6e, Ly6h, Ly9, Lyc2, Lypd1, Lypd3, Lypd6, Lypd6b, Lypd8, Lyrm7, Lyrm9, Lzts1,
M0R4Y7_RAT, M0R5F0_RAT, M0R5R7_RAT, M0R5Y8_RAT, M0R5Z8_RAT, M0R660_RAT, M0R665_RAT, M0R6F6_RAT, M0R6M1_RAT, M0R6N8_RAT, M0R6S6_RAT, M0R7A4_RAT, M0R7M3_RAT, M0R7P6_RAT, M0R829_RAT, M0R8M4_RAT, M0R8M8_RAT, M0RA24_RAT, M0RA85_RAT, M0RCI6_RAT, M0RCS9_RAT, M0RCX1_RAT, M0RD43_RAT, M0RDE0_RAT, M0RDI7_RAT,
Mab21l2, Mab21l4, Magee1, Magi2, Magix, Mamdc4, Mamstr, Maneal, Mansc1, Map10, Map3k1, Map3k13, Map3k15, Map3k21, Map3k7, Map3k9, Map7d2, Mapk10, Mapk12, Mapk4, Mapre2, Mapt, Marveld3, Mast4-2, Mat1a,
Matcap1, Matcap2, Mcemp1, Mcm10, Mcm8, Mcoln3, Mdfi, Megf11, Melk, Meox1, Meox2, Mesp2, Mettl21c, Mettl8, Mgam, Mia, Micall2, Miip, Milr1, Minar1, Minar2, Miox, Mixl1, Mkrn3, Mkx,
Mmab, Mmp24, Mmp3, Mmp9, Mms22l, Mn1, Mnd1, Mobp, Mogat2, Mok, Morn4, Mpp4, Mpped2, Mpz, Mrap2, Mreg, Mrgprx2, Mrgprx3, Mroh6, Mroh8, Mrpl30, Ms4a10, Ms4a12, Ms4a15, Ms4a18,
Ms4a4a, Ms4a4c, Ms4a8, Msantd1, Msantd5, Msh5, Mst1r, Mtcl1, Mtf1, Mtfp1, Mthfd2l, Mtnr1a, Muc1, Muc15, Muc16, Mybl1, Mybpc2, Mycbpap, Myh1, Myh6, Myh7b, Myl2, Myl3, Myl4, Myl7,
Myo3b, Myo7a, Myo7b, Myom2, Myoz1, Mypop, Naalad2, Naglt1, Nalcn, Nanog, Nanos3, Nat8f5, Ncam2, Ncaph, Nckap5, Ncmap, Ncr1, Ndc80, Ndnf, Ndst3, Ndst4, Neb, Necab1, Necab2, Nectin1,
Nectin4, Nefh, Nefl, Neil2, Nek11, Nek3, Nell1, Nell2, Nes, Neto1, Neu2, Nexmif, Nfasc, Nfatc2, Nfe2, Nfkbid, Ngf, Nhej1, Nhlrc1, Nhs, Nim1k, Nin, Nipal4, Nkain1, Nkain4,
Nlgn1, Nlgn3, Nlrc3, Nmnat2, Nmrk1, Nmrk2, Nod2, Nol12, Nostrin, Nova1, Nova2, Nox1, Noxa1, Npas4, Npb, Nppa, Nptx2, Nptxr, Nr4a1, Nr4a2, Nr5a2, Nr6a1, Nrarp, Nrcam, Nrg1,
Nrg4, Nrgn, Nrip3, Nrk, Nrtn, Nrxn1, Nrxn2, Nsl1, Nsun4, Nsun7, Ntf3, Ntm, Ntn3, Ntrk3, Nudt13, Nudt16l1, Nufip2-ps1, Nxnl2, Nxpe5, Nxpe5l1, Odad4, Olfm1, Olfm2, Olr59, Ooep,
Opcml, Opn3, Optc, Or10aa3, Or51e1, Or6k6, Or6n1, Or6n2, Osbp2, Osbpl3, Osgin1, Osr1, Otogl, Ovol1, Ovol2, Oxsm, Oxt, Oxtr, P2rx6, P2ry10, P2ry4, Pabpc4l, Pacrgl, Padi1, Padi4,
Pah, Pak3, Palb2, Panx1, Pappa, Paqr4, Paqr5, Pard6b, Pars2, Pask, Pax2, Pbk, Pbld1, Pcbp3, Pcdh11x, Pcdh17, Pcdh20, Pcdha2, Pcdhb11, Pcdhb12, Pcdhb13, Pcdhb16, Pcdhb19, Pcdhb2, Pcdhb20,
Pcdhb21, Pcdhb22, Pcdhb3, Pcdhb4, Pcdhb7, Pcdhb8, Pcgf6l1, Pck1, Pclo, Pcsk1n, Pcsk2, Pcyt1b, Pde1c, Pde4c-2, Pde8b, Pdha1l1, Pdxp, Pdzd9, Pdzk1ip1, Peg12, Peli3, Penk, Perm1, Pex11a, Pfkfb1,
Pgf, Pglyrp1, Phf19, Phf21b, Phf24, Phospho1, Phyhipl, Pianp, Piezo2, Pik3c2g, Pilrb1l1, Pilrb1l2, Pimreg, Piwil1, Piwil4, Pkp3, Pla2g2a, Plaat1, Plcd4, Plch2, Pld6, Plek2, Plekhg6, Plg, Plk1,
Plk3, Plk4, Plppr2, Plppr3, Pm20d1, Pm20d2, Pnlip, Pnma1, Pnma2, Pnma8b, Pnpla3, Podnl1, Pole2, Polq, Polr2i, Pomp, Pon1, Pou3f2, Ppara, Ppard, Pparg, Ppcdc-2, Ppfia2, Ppil6, Ppm1j,
Ppp1r13l, Ppp1r14d, Ppp1r16b, Ppp1r1a, Ppp1r3e, Prag1, Prdm11, Prdm6, Prdm8, Prg4, Prima1, Prkag3, Prkcz, Prmt6, Prnd, Proca1, Prox1, Prox2, Prr16, Prr22, Prr32, Prr7, Prrg2, Prrt1, Prss1,
Prss12, Prss3, Prss32, Prss36, Prss39, Prss48, Prx, Prxl2b, Psapl1, Psma8, Ptchd1, Ptger2, Ptges, Ptprn2, Ptprz1, Pum3l1, Pvalb, Pwwp3b, Pycr1, Q6TXE5_RAT, Q6TXE7_RAT, Qrich2, Rab19, Rab33a, Rab36,
Rab3a, Rab3c, Rab40b, Rab44, Rab6b, Rab9b, Rabif, Rac3, Rad51, Rad51c, Rad54b, Rad54l2, Rad9b, Radx, Ralgps1, Ranbp17, Rapgefl1, Rarb, Rasal1, Rasgrp4, Rasl2-9, Rbm11, Rbm12b, Rbm20, Rbm46,
Rbpjl, Rccd1, rCG_34378, rCG_63365, rCG_63673, Rdh16, Rec8, Recql4, Reg3b, Reg3g, Relt, Rep15, Retnla, Rex2, Rflna, Rgcc, RGD1306474, RGD1560723, RGD1561143, Rgl3, Rgn, Rgs20, Rgs6, Rgsl2h, Rhbdl1,
Rhbg, Rhof, Rhoh, Rhov, Rhpn1, Rimbp2, Rimkla, Rims2, Rin1-2, Ripor3, Rit2, Rlim, Rmdn2, Rmi2, Rn50_10_0706.2, Rn50_10_0890.4, Rn50_13_0839.5, Rn50_13_0849.2, Rn50_5_0825.2, Rn50_7_1164.1, Rn50_X_0635.3, Rn50_X_0645.2, Rn50_X_0711.1, Rnf138l1, Rnf148,
Rnf152, Rnf180, Rnf207, Rnf227, Rnf39, Rnft2, Robo4, Rp1, Rpe65, Rpl10l, Rpl15l2, Rpl19l1, Rpl23al4, Rpl36al-ps5, Rpl39l1, Rpp25, Rprml, Rps12l4, Rps19l4, Rps6ka6, Rpusd2, Rrm2l1, Rsph10b, Rsph14, RT1-CE1,
RT1-CE15, RT1-Db2, RT1-M4, RT1-M6-2, RT1-T24-1, Rtl4, Rtn4r, Rundc3a, Rundc3b, Rxrg, Ryr2, S1pr4, Sack1a, Sack1b, Sack1d, Samd11, Samd14, Samd15, Sapcd1, Sapcd2, Sarm1, Sass6, Sbsn, Sbspon, Scel,
Scg3, Scg5, Scml2, Scml4, Scn2a, Scn3a, Scn4b, Scn8a, Scnn1a, Scnn1b, Scnn1g, Sctr, Scube2, Scx, Sdcbp2, Sdsl, Sec14l3, Sec31b, Sectm1a, Sectm1b, Sema3d, Sema4f, Sema4g, Sema5b, Septin3,
Serhl2, Serinc2, Serp2, Serpina3c, Serpina6, Serpinc1, Serpinf2, Setd1b, Sfmbt2, Sfn, Sfnl1, Sfrp5, Sfxn5, Sgca, Sgcd, Sgcg, Sgo2, Sgpp2, Sh2b2, Sh2d1a, Sh2d1b, Sh2d2a, Sh2d4b, Sh2d5, Sh3gl3,
Sh3rf2, Sh3tc2, Shank2, Shbg, Shroom1, Shroom3, SH_RAT, Sidt1, Siglech, Sirpb3, Sirt4, Skap1, Sla2, Slain1, Slc10a5, Slc15a1, Slc16a10, Slc16a11, Slc16a12, Slc16a8, Slc17a7, Slc1a2, Slc1a7, Slc23a4, Slc25a18,
Slc25a27, Slc25a29, Slc25a34, Slc25a35, Slc25a48, Slc26a10, Slc26a8, Slc2a5, Slc35f2, Slc35f3, Slc35g1, Slc35g3, Slc38a3, Slc39a2, Slc39a5, Slc3a1, Slc41a3, Slc44a3, Slc45a3, Slc47a2, Slc49a3, Slc4a11, Slc51a, Slc5a5, Slc60a1,
Slc6a15, Slc6a2, Slc6a20a, Slc7a10, Slc7a11, Slc7a12, Slc7a4, Slc8a3, Slc9a4, Slc9a5, Slc9b1, Slc9b2, Slco1a5, Slco3a1, Slco4c1, Slitrk2, Slitrk6, Slx4ip, Smad9, Smco1, Smim24, Smim35, Smim5, Smpd5, Smtnl2,
Smyd1, Snai1, Snhg11, Snph, Sntg1, Snurf-ps2, Snx22, Sobp, Socs1, Sox11, Sox15, Sox18, Sox6, Sox9, Sp2, Spa17, Spaca4, Spaca9, Spacdr, Spag1, Spag5, Spag8, Spata1, Spata17, Spata21,
Spata25, Spata2L, Spata31f3, Spata46, Spata6l, Spats1, Spc24, Spc25, Spdl1, Spdya, Speer4cl5, Sphk1, Spib, Spic, Spin2a, Spink4, Spink8, Spmip3, Spmip6, Spmip8, Spns3, Spock1, Sprr1a, Sprr2d, Spry4,
Spsb4, Sptb, Srgap3, Srxn1, Ssc4d, Ssmem1, Ssx2, St8sia1, Stac, Stap2, Stard8, Stc2, Stk32a, Stk32b, Stmn3, Stox1, Sts, Stx1a, Styk1, Sult1c2a, Sult2a1, Surf4, Susd4, Susd5, Suv39h2,
Sv2c, Svip, Sybu, Syn1, Syn2, Syn3, Syndig1, Synpo, Synpr, Syt12, Syt3, Syt5, Sytl1, Sytl3, Tac4, Tacr2, Tacr3, Taf9, Tafa3, Tafa5, Tal1, Tas1r1, Tas1r3, Tbata, Tbc1d2,
Tbc1d30, Tbx21, Tbx6, Tbxa2r, Tcaf2, Tcea3, Tceal3, Tcf15, Tcf7l1, Tdo2, Tdp1, Tead4, Tert, Testin, Tex12, Tex52, Tex56p, Tfap2c, Tff3, Tfpi2, Tgfa, Tgfbr3l, Tha1, Thbs4, Them4,
Them5, Thoc6, Tiam1, Ticrr, Tigd5, Timp4, Tlk1, Tll1, Tlr11, Tlr12, Tlr5, Tlr6, Tlr9, Tm4sf19, Tm4sf20, Tmc8, Tmed6, Tmem102, Tmem117, Tmem121, Tmem139, Tmem150b, Tmem150c, Tmem151b, Tmem156,
Tmem178a, Tmem178b, Tmem184a, Tmem190, Tmem191c, Tmem196, Tmem201, Tmem207, Tmem220, Tmem240, Tmem25, Tmem255a, Tmem26, Tmem267, Tmem269, Tmem37, Tmem40, Tmem45a, Tmem52, Tmem63c, Tmem81, Tmem82, Tmem91, Tmod4, Tmprss11g,
Tmprss9, Tnfrsf13c, Tnfrsf25, Tnfrsf4, Tnfsf13b, Tnfsf14, Tnfsf15, Tnfsf9, Tnni3, Tnnt1, Tox, Tox3, Tp53rkb, Tp53tg5, Tpbgl, Tram1l1, Trarg1, Trem1, Treml2, Trhr, Trib3, Trim14, Trim15, Trim31, Trim36,
Trim45, Trim62, Trim69, Trim7, Trim71, Trip13, Trpc2, Trpc5, Trpm3, Trpv4, Tshr, Tspan15, Tspoap1, Tssk3, Tssk4, Ttc12, Ttc16, Ttc21a, Ttc22, Ttc39a, Ttk, Ttll3, Ttn, Ttpa, Ttyh1,
Ttyh2, Tub, Tubb2b, Tubb4a, Tube1, Tubg2, Tulp2, Tvp23a, Txk, Ube2c, Ube2q2l, Ube2t, Ube3d, Ubxn11, Uchl3, Ugt2b, Ugt8, Ulk4, Unc13a, Unc5b, Unc5c, Unc5cl, Unc93a, Uox, Usp2,
Usp27x, Usp29, Usp35, Usp43, Usp49, Usp50, Ust, Uvssa, Vangl2, Vcam1, Veph1, Vil1, Vipr2, Vit, Vmo1, Vom2r31, Vom2r44, Vom2r9, Vsig10l, Vsig4, Vsnl1, Vstm2b, Vwa5a, Vwa5a-2, Vwa5b2,
Vwa7, Wasf3, Wdcp, Wdr27, Wdr31, Wdr38, Wdr54, Wdr97, Wee2, Wfdc6a, Whrn, Wipf3, Wnk3, Wnk4, Wnt11, Wnt16, Wnt5b, Wnt6, Wnt7b, Wnt9a, Wscd1, Xcr1, Xk, Xkr4, Xkr6,
Xkr8, Xrcc2, Ybx1-ps3, Ybx2, Ydjc, Zap70, Zbtb12, Zbtb33, Zc2hc1c, Zc3h12b, Zc3h12d, Zcchc12, Zdhhc22, Zfhx4, Zfp13, Zfp14, Zfp286a, Zfp366, Zfp385a, Zfp385b, Zfp385d, Zfp423, Zfp438, Zfp483, Zfp579,
Zfp580, Zfp583, Zfp605l1, Zfp628, Zfp69, Zfp7, Zfp711, Zfp773-ps1, Zfp786, Zfp853, Zfp879, Zfpm1, Zfpm2, Zkscan7, Zmat4, Zmiz2, Zmynd10, Zmynd15, Znf354b, Znf442-2, Znf454, Znrd1as, Znrf4, Zpbp, Zpbp2,
Zscan25, Zswim9

Genes annotated directly: confidence 2, BodyMap (3505):
Ddx46, Banf1, Nsd3, Clk4, Igsf10, Nt5e, Gars1, Tbc1d23, Cbx5, Kansl3, Mtrr, Hdgfl3, Phf20l1, Nfyc, Ar, Esyt2, Akr1b1, Thrap3, Gpbp1, Dguok, Sec63, Arpc1a, Rhoj, Nsfl1c, Ermp1,
Mtss2, Rcn3, Cdc50a, Mark3, Glyr1, Gfus, Fubp3, Ifi44l, Tm4sf1, Arl6ip5, Srpk2, Ptprk, Nop10, Arnt, Vsir, Ubr1, Ankrd13a, Cnpy2, Kat6a, Adamts10, Zc3hav1, Mme, Ppp6r2, C17h5orf24, B4galt5,
Srsf2, Epn1, Yipf6, Prdx5, AY172581.15, Ran, Bok, Mcfd2, Ubxn6, Serpinb9, Clptm1, Ankrd46, Phf5a, Nxt1, Snap29, Sun2, Tkt, Sdhaf2, Anapc4, Sipa1, Stard7, Tapbp, Glb1l, LOC684762-5, Plekhj1,
Hint1, Cldn3, Actr10, Git2, Kmt2e, Cap2, Ubap2l, Glg1, Cstb, Zfp715, Kif1c, Sbf2, Sdhc, Ubl3, Gas1, Emp3, Atp1b1, Tle1, Ilf3, Eif3i, Acss1, Emc3, Fnbp1l, Idh3b, Bet1l,
Mx2, Pdlim4, Pkd1, Rac2, Vamp7, Gas6, Ube3c, Ctnna1, Hip1, Hnrnpll, Akap1, Por, Arb2a, Eif2b5, Poldip2, H4f3, Ddx18, Dync1i2, Zmat2, Mnat1, Gimap9, Lbh, Dynll2, Lap3, Phyh,
Atp5mc1, H4c14, Mapk14, Mgst1, Anapc13, Mapk6, Tra2b, A0A096MK99_RAT, Bag1, Ttc7b, Ift46, Pnoc, Ppp1r14b, Sdc2, Nck1, Abhd12, Psmd12, Aco1, Necap2, Sod2, Rnf187, Cisd1, Cacna2d1, Fnta, Ptpn11,
Serinc3, Smad1, Mrpl52, Oxct1, Vps54, Ndfip2, Pdxdc1, Api5, Alb, Chd9, Muc4, Pcmtd1, Rig1, Pdcd6, Metap1, Orc2, Phf20l1-2, Ufc1, Oat, Klhl13, Cryl1, Prkdc, Taf6, Foxp1, Ctnnd1,
Tbk1, Golm2, Ndufa11, Igf1r, Dync1li2, Taf10, AY172581.20, Il33, Hsph1, Znfx1, Myef2, RT1-T24-3, Prcp, Chd6, Tax1bp3, Oasl2, Rnps1, Bmf, Azi2, Ccdc152, Sbno1, Rexo4, Tmem208, Atm, Elf1
